# AAK1 (AP2 associated kinase 1)

Organism: Homo sapiens
Source: KEA3, PhosphoSitePlus 2021 library
Content: substrates from PhosphoSitePlus

Substrates (2):
AP2M1, NUMB
